Organism: Homo sapiens
Source: miEAA, miRTarBase mature

microRNAs (98):
- hsa-miR-4714-3p
- hsa-miR-4706
- hsa-miR-6807-5p
- hsa-miR-4272
- hsa-miR-29a-3p
- hsa-miR-6887-5p
- hsa-miR-130b-5p
- hsa-miR-548ae-3p
- hsa-miR-6885-3p
- hsa-miR-548j-3p
- hsa-miR-20a-5p
- hsa-miR-1297
- hsa-miR-101-3p
- hsa-miR-513a-5p
- hsa-miR-3662
- hsa-miR-4796-3p
- hsa-miR-486-3p
- hsa-miR-30e-5p
- hsa-miR-2681-5p
- hsa-miR-1256
- hsa-miR-766-5p
- hsa-miR-4466
- hsa-miR-19a-3p
- hsa-miR-498-5p
- hsa-miR-4749-5p
- hsa-miR-7111-5p
- hsa-miR-219a-1-3p
- hsa-miR-18a-3p
- hsa-miR-6870-5p
- hsa-miR-6875-3p
- hsa-miR-26a-5p
- hsa-miR-570-3p
- hsa-miR-6809-3p
- hsa-miR-31-5p
- hsa-miR-767-5p
- hsa-miR-548ah-3p
- hsa-miR-4255
- hsa-miR-3646
- hsa-miR-519d-3p
- hsa-miR-3675-5p
- hsa-miR-6513-3p
- hsa-miR-744-5p
- hsa-miR-3916
- hsa-miR-148a-3p
- hsa-miR-520d-5p
- hsa-miR-4709-3p
- hsa-miR-4465
- hsa-miR-19b-3p
- hsa-miR-548aj-3p
- hsa-miR-219b-3p
- hsa-miR-148b-3p
- hsa-miR-548am-3p
- hsa-miR-4699-5p
- hsa-miR-6795-5p
- hsa-miR-30c-5p
- hsa-miR-29b-3p
- hsa-miR-4753-3p
- hsa-miR-5571-5p
- hsa-miR-27b-3p
- hsa-miR-30b-5p
- hsa-miR-548x-3p
- hsa-miR-6871-3p
- hsa-miR-152-3p
- hsa-miR-6825-5p
- hsa-miR-524-5p
- hsa-miR-3163
- hsa-miR-3125
- hsa-miR-1199-5p
- hsa-miR-6751-3p
- hsa-miR-29c-3p
- hsa-miR-93-5p
- hsa-miR-675-5p
- hsa-miR-106a-5p
- hsa-miR-30d-5p
- hsa-miR-548aq-3p
- hsa-miR-6516-5p
- hsa-miR-30a-5p
- hsa-miR-106b-5p
- hsa-miR-4723-5p
- hsa-miR-4282
- hsa-miR-219a-2-3p
- hsa-miR-26b-5p
- hsa-miR-7106-5p
- hsa-miR-130b-3p
- hsa-miR-5682
- hsa-miR-526b-3p
- hsa-miR-455-3p
- hsa-miR-5698
- hsa-miR-5582-3p
- hsa-miR-183-5p
- hsa-miR-4760-3p
- hsa-miR-6859-5p
- hsa-miR-17-5p
- hsa-miR-20b-5p
- hsa-miR-4778-3p
- hsa-miR-27a-3p
- hsa-miR-142-3p
- hsa-miR-122b-5p

microRNA set: OTUD4
